Gene set: CLK2
Species: Homo sapiens
Database: Harmonizome dataset KEA Substrates of Kinases
Description: CDC-like kinase 2. This gene encodes a dual specificity protein kinase that phosphorylates serine/threonine and tyrosine-containing substrates. Activity of this protein regulates serine- and arginine-rich (SR) proteins of the spliceosomal complex, thereby influencing alternative transcript splicing. Chromosomal translocations have been characterized between this locus and the PAFAH1B3 (platelet-activating factor acetylhydrolase 1b, catalytic subunit 3 (29kDa)) gene on chromosome 19, resulting in the production of a fusion protein. Note that this gene is distinct from the TELO2 gene (GeneID:9894), which shares the CLK2 alias, but encodes a protein that is involved in telomere length regulation. There is a pseudogene for this gene on chromosome 7. Alternative splicing results in multiple transcript variants. [provided by RefSeq, Jun 2014] (NCBI Entrez Gene Database, 1196)
Link: http://www.ncbi.nlm.nih.gov/gene/1196
Set type: kinase
Association: substrate-kinase associations from low-throughput or high-throughput phosphoproteomics data
Measurement: association by data aggregation

Genes (1):
PTPN1
